Organism: Mus musculus
Source: Alliance of Genome Resources curated wild-type expression
Aspect: anatomical structure

Genes expressed here (1):
- Plagl1 (pleiomorphic adenoma gene-like 1): (TS23, RNA in situ) PMID:16193498

Structure: oral lamina propria
Identifier: EMAPA:26947
Parent terms: is a alimentary system lamina propria; part of oral mucosa
